# gga-miR-12253-5p

Organism: Gallus gallus
Source: miRDB v6.0
Method: targets predicted by MirTarget, scored from 50 to 100; a score above 80 is most likely real

Predicted targets, score 80 to 90 (4):
RFX7, PCASP2, ZNF740, FAM120C

Transcript models since retired from RefSeq, score 80 or more (1):
XM_015273417
